Proximal tibial hypoplasia
Homo sapiens, Human Phenotype Ontology gene annotations

Identifier: HP:0006379
Synonyms: Proximal tibial hypopolasia
Parent terms: is a Short tibia

Genes with this phenotype in their diseases (1):
- HYLS1 (HYLS1 centriolar and ciliogenesis associated): hydrolethalus syndrome 1 (OMIM:236680)
